Organism: Homo sapiens
Source: DSigDB
Evidence: approved drug, ChEMBL activity

Targets (2):
- KEAP1 (kelch like ECH associated protein 1)
- NFE2L2 (NFE2 like bZIP transcription factor 2)

Compound: Dimethyl fumarate
